Disease: HYPOPIGMENTATION, ORGANOMEGALY, AND DELAYED MYELINATION AND DEVELOPMENT
Species: Rattus norvegicus
Database: Rat Genome Database disease ontology annotations
Description: A disease characterized by hypopigmented skin and hair with normally pigmented irides; organomegaly including enlargement of liver, kidney, and spleen; and delayed myelination on brain MRI accompanied by developmental delay in both gross and fine motor skills. Biopsy findings from skin and other organs are consistent with a lysosomal storage disorder.
Identifier: DOID:9004721
Synonyms: HOD
Parent terms: is a lysosomal storage disease; is a Hypopigmentation; is a Developmental Disabilities
Evidence codes: ISO sequence orthology

Genes annotated directly (1):
- Clcn7 (Cl-/H+ antiporter 7): ISO from OMIM; ISO from ClinVar PMID:25741868
